Organism: Caenorhabditis elegans
Source: WormEnrichr library GO Biological Process AutoRIF
Set type: genes linked to the term through PubMed papers that mention both

Genes (34):
emr-1, pkc-3, ooc-5, sir-2.1, tcc-1, lem-2, unc-83, B0280.11, smo-1, hal-3, daf-16, cpl-1, par-3, mel-28, bub-1, klp-18, ooc-3, skn-1, lig-4, unc-22, nhr-60, ran-1, unc-116, goa-1, anc-1,
gpr-1, mesp-1, num-1, lin-5, sun-1, unc-84, gei-17, lmn-1, nhr-23

Gene set: protein localization to cell periphery (GO:1990778)
